Vascular_system
Homo sapiens, Enrichr library Jensen TISSUES

Set type: genes or proteins expressed in a tissue or cell type
Resource: http://tissues.jensenlab.org/

Genes (894):
HMGA1, PPP1R12A, F2R, CCN1, SRP72, PRDX4, ZEB1, PXN, ELK3, SZRD1, RPL13, COL5A2, RAN, EAPP, RPS21, CCN3, LIMA1, PPP1CB, C6orf62, GDI1, DNAJB4, MYL12A, APP, CD74, CSH1,
PRSS23, PRDX1, FAM124B, S100A6, FRMD6, RPL32, GOT2, HNRNPA3, DDX24, ANLN, MFSD1, UFM1, PLAT, KRT6A, BPGM, PLSCR3, UBA52, ARF4, SPOCK1, WBP2, TPD52L2, C1QL3, PAPPA, AP2M1, INTS11,
RPL10, RPL18A, GTF3C5, RPLP1, PHB1, HADHB, RPLP0, RHOB, MMP1, CFL1, RPL35, COL14A1, PPWD1, DYNLL1, EIF4E, TMBIM1, IGF2, EXOSC6, FOXRED2, RELA, HSPA1A, CCT4, CDH2, MAT2A, SLC39A7,
TAGLN, CALM3, STK38L, RPL12, LAMC1, SRGN, LTBP1, GASK1B, PAPSS2, AIDA, PLS3, ATXN10, CD55, PNISR, FILIP1L, CAV1, CCNI, PFKM, NT5E, MORF4L2, RPL9, TMBIM6, TACC2, SSR1, ROBO4,
MANEA, CCT8, CSE1L, UBE3C, ESM1, SARS1, CCT2, CALD1, LOXL2, RPS24, CDH5, ARL8B, DEPP1, CTNNB1, PNRC2, HBP1, CALU, DBNL, LRRC59, ATP5PB, FKBP10, RPL36A, NPEPPS, IFI16, H3-3B,
SEPTIN11, ITM2B, GRWD1, OGN, NACA, SKP1, HSPD1, RPSA2, TARS1, TMEM59, FHL1, SURF4, TMSB15A, TIE1, PLN, PTGS1, PARK7, FOXP1, NONO, NQO1, PRNP, DARS1, MCM7, BMX, BMPR2,
RTN4, PLRG1, MORF4L1, COXFA4, MMRN1, MCL1, PLIN3, B4GALT4, UTP4, RWDD2B, EIF1, EEF1A1, APLP2, HSPA9, TMEM50A, NDUFS1, HYOU1, NDUFV3, BCAT1, NCOA4, TARDBP, RPL41, NUCLEOLIN, RNF4, RBM14,
WLS, PSMD1, TUBA1A, MGP, YWHAQ, ATG13, MYCT1, UBAP1, TMEM248, NDRG1, TNFRSF1A, RPS17, SFRP2, RPS8, BLMH, MCAM, PGM3, SOX7, PIK3CA, SEC31A, GAPDH, NTN4, RPL34, MBNL1, ANGPT2,
EIF4A2, CPE, MAPRE1, BSG, RPS4X, CDC50A, PDLIM1, COL4A1, CROCC, EFEMP1, VIM, IFITM2, USP10, FAM170A, RPL15, CD164, RCN1, ADD3, TWF1, CCNG1, BZW1, ADSS2, RPL37, LRRC41, SNHG16,
PGAM1, TUBA1B, UBB, TNFRSF11B, TPP1, PTGS2, INTS14, MOAP1, NDUFB8, CRTAP, H3-3A, TPBG, RPS5, ATRN, LAMA4, CTNNA1, RPS6, ATP13A3, PPIA, CLIC4, TUT1, VAMP3, WDR77, ZNF207, SERF2,
CNN2, CDK2AP1, CCL19, TIMP1, RTCB, PSMA2, HSD17B12, GNL3, RPS28, LGALS1, MAP1LC3B, MRPL3, EMCN, CAPZA1, VPS26A, CTSB, DDX41, PHGDH, VCP, GLIPR1, CCN2, ATP5F1C, PGD, YARS1, UGDH,
UBE2D3, LDHA, SERP1, CXCL6, ASPN, AHCY, FSCN1, ENG, BASP1, SRSF1, IST1, USP16, SDCBP, HNRNPC, SUB1, SQSTM1, GTPBP4, RPL23, RPS7, PLOD1, LTA4H, GTF2H1, ACOT13, RRM2, SF3B1,
TM9SF2, RPS27, CD63, YME1L1, IL1R1, VWF, EIF2A, VEZT, YWHAE, RPL6, ATP6AP2, EWSR1, SRSF2, RPL23A, RAP1A, TALDO1, RPL8, RBMX, ADGRL4, PIGT, RAB5A, TUBB6, GANAB, YTHDF2, TXNRD1,
TPT1, RACK1, ABI3BP, NOP56, B2M, HNRNPH1, CAST, HSPB1, IL32, AP2B1, NARS1, CALM1, COPB1, MGAT1, COL1A1, TM4SF1, OAT, TMED2, TMEM69, TSN, TBL1XR1, GIMAP6, SUMF2, GBP3, LMBR1L,
PTP4A1, GNAS, GLB1, CRIM1, CKAP4, IGFBP3, STC1, RPSA, ANXA2, RNF10, USP1, GNL2, SOD1, MTPN, RPL28, CSRP1, ARL6IP1, TMEM43, SPTBN1, SLC38A1, IRF2BP2, SEC14L1, PCBP1, RPL27A, PDCD6IP,
S1PR1, CSDE1, RPS2, ARHGDIB, GPNMB, ASAP2, HSP90AA1, PRCP, SARAF, DEK, GSDME, NCKAP1, RPS15, ACTB, HLA-C, PRMT5, NFIC, RPLP2, TGFBI, SRSF3, RAB1A, EXOSC10, SEPTIN2, TTC3, KTN1,
ALDOA, WARS1, THUMPD1, GTF2H3, NPM1, CAVIN1, EHD1, TXNDC5, LRRC1, FAU, PSMD2, ADH5, MYD88, MT2A, RPS23, TMEM123, RPL35A, PRKCSH, NDUFV1, TAF7, DYNC1I2, UBA3, CASP7, SLC3A2, GPI,
RGS5, FN1, ACTR2, SSR3, WSB1, RPS19, HDAC2, DDX17, SERINC3, MDH1, ARPC5, UBA2, RPS29, CDC42, ABI1, LRRC17, EIF3F, COPB2, CHURC1-FNTB, LDHB, SERPINB6, STMN2, EGR1, TMX1, UBC,
TSPAN3, NAA50, VCAN, GDI2, RPS11, NRIP1, TXN, CGGBP1, ACTR1A, RBM12, CCDC80, SPART, IQGAP1, TPM4, SLC25A32, PDIA6, VMP1, YIPF5, MYH11, RPS3A, ATP5F1E, RAB23, SPOP, RPL38, IGFBP7,
VAT1, EIF4A1, QARS, SND1, RPL21, PIGH, VAMP7, TMEM245, PDIA3, RPL18, HSD17B4, HSPA8, BCLAF1, MICU1, RRM1, PSME3, PKM, SRP54, SERINC1, TMEM87A, PPP2R1B, SMARCE1, RPS3, MINDY3, CALCOCO2,
KPNB1, SDF4, DLC1, LMNA, GBE1, PAPSS1, LRRC75A, GATC, CAP1, GNAI3, NMD3, HEXB, DUSP6, STOM, ACTG1, PHAX, PLOD3, INHBA, COG4, RPS26, PRDX3, DCN, RHOBTB3, CLTC, GRN,
HLA-B, DDX5, CUL4B, MAP1B, RPL19, ARAF, KPNA2, SH3BGRL, RBBP4, RPS14, TKT, CAPZA2, HIF1A, RPS15A, HMGB1, P4HA2, SNRPN, TOMM20, RAP1B, MEF2A, RBM39, ATF4, PPP2R1A, RPL26, RHOJ,
ISLR, RHOA, XPO1, ANAPC16, RPS16, HDLBP, YWHAB, ZNF816, UBE2V1, SERPINE1, MAEA, RPS25, CSH2, TMSB4X, NAMPT, RPL17-C18orf32, CSNK1A1, NFE2L2, KRT7, DCBLD2, ENC1, PLPP3, HLA-E, TACC1, ITGA5,
ATP6AP1, CD59, G3BP1, ERG, XRCC5, CEP20, SUMO2, MYL6, KCTD12, ENO1, FAP, MAN2B1, CAPN10, MYLK, CD46, GPX1, ART4, ADIPOR1, PRMT2, MRPS27, EDN1, RPL5, GARS1, RPN2, EIF3C,
RPL11, GNG12, NUCB1, PPP1R3C, TCEAL9, AMIGO2, MXRA8, EEF1B2, SERPINH1, ALDH1A1, CD9, KDM5A, LEPROT, SNAP23, COPS2, RDH11, PSMC3, RPL14, IFITM3, UQCRC2, RPL31, GHITM, GNAI2, RALA, RPS12,
SERPINB2, GJA1, TINAGL1, PFDN5, DDR2, TFPI2, IDH1, RPS10, COX7C, RPL4, BTF3, MLLT11, ARHGDIA, RAB10, A2M, FTL, SEC23A, CORO1C, POSTN, ARL6IP5, RPL7A, CAPN2, PTGES3, MCRIP2, PAM,
ATP5MG, SHC1, MARS1, PMM2, SEPTIN7, FASTKD4, FAM8A1, XPNPEP1, MCFD2, ACTR3, CCNI2, EIF3L, HSP90B1, UBE2L3, CALM2, SPARC, PTTG1IP, EIF3D, LINC01560, MYADM, CAPRIN1, SLC35A2, CD34, GALNT1, TCF4,
TFRC, SEPHS2, ATOSB, C5orf24, PLK2, DAB2, ARHGAP24, RAB7A, LAMP2, HLA-A, HNRNPDL, ASPH, RNF11, USO1, FOS, TMEM135, EIF4B, UNC50, NCBP2, DLD, IL1B, DDX1, HMCN2, ZRANB2, MFAP5,
SERPINE2, RPS9, NAP1L1, PTMA, CHMP3, NRP1, RPS20, REEP5, RPL39, ADAM15, EIF2S3, NAP1L4, ANXA7, ANXA1, RPL13A, RPS13, KLF6, SRPX, DNTTIP2, SCP2, MANSC1, AZIN1, YEATS2, TMED4, PMPCA,
SPARCL1, MAPRE2, PABPC1, ACP2, SYDE2, MVP, RPN1, ACTN1, FSTL1, HNRNPK, TGM2, CD44, PPP1CC, HSP90AB1, QSOX1, SYPL1, TRAM1, SLMAP, DHX40, RGS4, RARS1, DNAJB6, PGK1, SLC38A2, RPL29,
RPL3, SPTLC1, ATF6, RTN3, H2AZ1, SRPX2, TNPO1, CCT3, RAB8B, STRAP, PAQR3, MAGT1, HNRNPA2B1, LIPA, EHD2, KDELR2, RPL37A, PSMB4, HNRNPU, EIF4G2, GREM1, BGN, PES1, DYM, OAZ3,
CCT5, HNRNPUL1, NPNT, RPS27A, PPT1, UBE2J1, RPL7L1, GSN, RPL22, FTH1, S100A10, RPL24, ADAM10, HNRNPF, MMADHC, TRIM37, SGK1, PEA15, CNP, FAM43A, RAB11A, TAX1BP1, ENAH, SHROOM3, MMP2,
EMP1, SRP9, BRD2, ATP5F1A, MYL12B, ECE1, MCM10, TCP1, RSL24D1, ALCAM, RPL7, SSR2, UGP2, CS, VPS35, THBS1, PRKAR1A, FGL2, OS9, RPL10A, COPA, EPS8, THBD, ATP5PO, SLC29A1,
ST13, ITGBL1, SHMT2, MATR3, CXCL8, WDR1, ACTA2, RBM3, CCND1, DKK3, ZNF410, HHIP, TM9SF3, HNRNPR, SLC16A1, NNAT, PDLIM3, SMARCA5, G3BP2, LOX, PPM1G, EIF3E, RPE, PVR, NUMB,
TMEM263, SCRG1, RPL30, PDLIM5, HLA-DRA, P4HB, DNAJA1, TP53, BAG3, TRAM2, ITGB1, MEAF6, PFKP, GORASP2, PSAP, LY6G5B, CLIC1, IPO5, TPM1, ANTXR1, SMPDL3A, SNX12, SEC61A1, LAPTM4A, CANX,
RPL27, METAP2, HIGD1A, ELOVL5, MSRB3, NUDT4, MBOAT7, TMEM47, SAMD4B, TMSB10, ADAM9, XRCC6, CCT7, RPL36, ANXA5, GLO1, GULP1, WDR46, PSMC2
